Gene set: hiv-1 control
Species: Homo sapiens
Database: Harmonizome dataset GAD Gene-Disease Associations
Description: disease cluster belonging to disease group infection (Genetic Association Database)
Set type: disease
Association: gene-disease associations curated from genetic association studies
Measurement: genetic association by data aggregation from genome-wide association and other genetic association studies

Genes (17):
BTNL2, CDSN, DDR1, HCP5, HCRTR2, HLA-A, HLA-B, HLA-C, MUCL3, NOTCH4, POLR1H, POLR1HASP, RNF39, SNORD52, TNXB, TRIM10, VARS2
